Organism: Arabidopsis thaliana
Source: miEAA, miRBase Seed family mature

microRNAs (1):
ath-miR861-5p

microRNA set: CUUGGAG
